GO term: kinetochore binding
Species: Sus scrofa
Database: Gene Ontology annotations
Description: Binding to a kinetochore, a proteinaceous structure on a condensed chromosome, beside the centromere, to which the spindle fibers are attached.
Identifier: GO:0043515
Parent terms: is a binding
Aspect: molecular function
Evidence codes: IBA biological aspect of ancestor; IEA electronic annotation

Genes annotated directly (5):
- CENPE (centromere protein E): enables, IEA
- CENPH (centromere protein H): enables, IBA; IEA
- CLASP1 (cytoplasmic linker associated protein 1): enables, IBA
- MAD1L1 (mitotic arrest deficient 1 like 1): enables, IEA
- SPDL1 (spindle apparatus coiled-coil protein 1): enables, IBA; IEA
